# Isolated growth hormone deficiency type 1B

Organism: Homo sapiens
Source: Enrichr library Rare Diseases AutoRIF ARCHS4 Predictions
Set type: genes associated with a disease
Resource: https://amp.pharm.mssm.edu/geneshot/

Genes (200):
GTF2I, PNMA5, PAX1, CAMSAP3, GAGE12H, LRRC61, AC093106.6, SCARA5, PALM3, AC017078.1, GNB1, ATP9A, RBFOX1, GCM2, CTXN1, MARF1, SCAMP5, CHD3, SYT12, GADD45G, BPIFB9P, RGS7BP, PACS1, DBNDD1, LRRC4C,
HOOK2, GPR17, GLUD1P6, HECTD4, KDM3B, CTD-2060C23.1, SPRN, TNFSF12, PRRC2B, TRPV1, L34079.2, IPMK, AF277315.13, IGLC1, RP13-650G11.1, UNC93B6, RP11-302B13.5, MXD4, NMNAT2, CDKN1C, PNISR, FKBP1B, MARK2, SPRY3, RP11-744K17.8,
VAPB, CIC, CTD-2503O16.1, C1orf21, TXNDC5, SREBF2, FHIP2B, SRRM2, MLLT6, RPL21P11, AC010878.3, PTPRN2, RP11-77K12.1, GAGE12C, BTBD2, CLK2, RALGDS, MYT1, OR6W1P, IDSP1, CADM2, GOLGA8UP, INPP5J, HRH3, SGSM2,
TM7SF2, ZMIZ2, SLC7A2, RP11-686D22.3, RBP3, RGS11, SYT7, GLS, PIP4P1, RNF208, PTPN23, RP11-100G15.7, ADGRL1, HTATSF1P2, EEF1DP2, NLGN2, BCL9, RP11-649E7.8, BBS9, SH3GLB2, EPB41L3, MADD, MYL12BP2, RP1-52D1.1, GDI1,
ULK1, CACNB3, RAPGEF5, FEZF2, NISCH, PPDPF, LSM14B, STMN2, PLA2G4B, HNRNPUL2-BSCL2, TAF15, GPRC5D, DPYSL4, CDH22, CELF3, CACNG4, JMJD7-PLA2G4B, DCAF8, CCDC177, KCNJ16, IGHV2-5, BATF2, INSM1, BRSK2, PCDH11X,
C11orf42, SLC25A23, BAZ2A, GLUD1P2, TRBV23-1, GRIA2, FBRSL1, NUMA1, DYNLL2, ERC1, RP11-40A7.2, RAB15, ZNF664, ADAMTS5, ZNF528, RPSAP23, VEZF1P1, LTBP3, RP11-613M10.9, GAGE12D, RERE, SCN8A, LENG8, KL, CHRNA6,
SCG3, EVL, CPAMD8, OLIG2, FAM171A1, ATN1, FARP1, CACNA1H, IGHV3-62, LGR6, RARRES2, MGRN1, LMTK3, RP11-141C7.3, AGPAT4, IGLV2-23, CADPS2, TBC1D9, FTLP6, CHGA, RPS4Y2, HNRNPUL2, SEZ6L2, TNR, ZBED10P,
RP11-667F9.1, GSK3A, AC079150.2, RP11-713C19.2, MCC, CASR, NAIF1, SLC35E2B, TMEM44, GGA2, ATP1B1, MTMR10, SUGP2, PRR12, RP3-401D24.1, ARVCF, RP11-500M8.6, ZBTB4, BSPRY, IMPG2, DTX3, AC069368.3, EEF1A2, CFB, MAPK11
